regulation of timing of anagen (GO:0051884)
Homo sapiens, miEAA, GO Annotations indirect mature

microRNAs (1):
- hsa-miR-335-5p
